Organism: Homo sapiens
Source: ChEA3 tissue library, upper GI
Content: genes co-expressed with the factor in samples of this tissue

Co-expressed genes (300):
NR4A3, RPS16P8, FNDC9, LL0XNC01-116E7.1, HRH3, AP000350.6, XXBAC-B444P24.10, SOX4, NPAS4, RP11-1264N5.1, GLULP5, TMEM179, NEUROD4, PTPN20, KLHDC2, PCDHA11, RND1, C1orf116, ECEL1P2, ERC2, LRRFIP2, TM4SF1, ZNF792, CLCN4, ADAMDEC1,
DNALI1, LINGO2, SCRT1, NOSTRIN, SEC14L1, BTG2, MTCYBP28, SDCBP2, RAB11FIP4, SNPH, MKNK2, CASQ1, PTTG1IP, MUC1, ARHGAP42, DEPP1, B2M, USP7, GPAT4, SERPINB2, IL32, RP11-44D5.1, MYL12B, SLC15A4, ATF3,
SLC44A4, RELL2, KCTD16, MGLL, RP11-134F2.8, KCNQ5, OPTN, DTNA, DNAJC12, BRD9, MBOAT4, ICAM1, CD24, SEMA7A, MROH3P, HCN2, EFNA1, CTB-88F18.3, OR2I1, HMOX2, TUFT1, STMN2, RP11-157L3.11, MYO5B, SLC6A14,
DDX25, PCDHA7, HLA-A, CDKN1A, AARS2, MPZL3, GRAMD4, TNIP1, ICAM2, WFDC10B, KIF3C, ANXA3, MYL12A, IGKV1OR-2, EDN1, LRRTM1, SERPINE1, HLA-B, LTAP1, ZSWIM6, NPPB, TP53INP2, GOLPH3L, RPL12P28, GCNT3,
JAKMIP2, OR2W3, STMN1, SCAMP5, MICU3, CCBE1, ALK, SEC14L2, TMSB10, CLU, DYNC1I1, RP11-567O18.1, SUCNR1, LY6H, C3orf36, TRIM40, DIPK2B, LDLR, NEDD9, RNF5, ADGRF1, TAAR1, CYP2C18, TMEM44, XXBAC-BPG116M5.17,
TRAM1L1, TUBA5P, GPN3, UCN3, CAVIN4, SYT7, RAB39A, NPHP4, AC092933.4, GKN1, RP11-170N16.1, CDKN2B, RP11-178C3.6, CCDC186, APBA1, SQSTM1, ELOVL1, PLEKHM3, CPEB3, CASR, GAST, NCEH1, SELENOW, RP11-725G5.3, HCN4,
CCDC28A, TEX21P, IRF2, RP11-603J24.7, IGHVIII-76-1, CRHBP, ACSL1, FSTL3, YPEL5, KPNA7, CYP2J2, GPRC5B, PVR, CCL19, LRRC8A, FEV, GBP3, HLA-C, MMP3, DAPP1, SEMG1, C3orf52, TRIM16, IFI27, GPRC5A,
CHGA, C11orf91, BCL2L15, NECTIN2, CCL16, NR4A1, CALM2, RPL23AP89, KRTAP5-5, MPP3, BP-2168N6.3, AC104634.3, NUDT2, CYTH2, TSPYL1, CD24P4, PARD6A, ADTRP, CRMP1, RERGL, DNAJA4, JTBP1, GPANK1, APOBEC1, CDK5R2,
ESAM, HINT1P1, SGPP2, ACAD8, INA, TNFSF10, LAMC2, DBNDD1, TSPAN1, TMIGD1, TIMM8AP1, DUSP1, PCLO, TRMO, SCG2, RASSF1, GRIA2, HNF1A, CLDN5, ABHD15, RP11-366M4.15, SMAGP, PITPNC1, BFSP1, ABHD2,
PABIR3, GPIHBP1, SP140L, HELT, RP4-620F22.3, SLC2A6, CBX3P2, RPL21P66, GTF2IRD1, GPR18, RP11-481K16.2, TRIM60, TMBIM1, RPS20P5, TRIB1, DAZAP2, VDAC1, RHPN2, SLC7A7, CLUHP4, UBD, RGS3, TMEM256P2, RFLNA, ZFP36,
TTR, SLC38A8, ZNHIT3, NDUFB5, PTPN21, TMEM38A, FOXA3, IFNGR1, COMMD5, CTSE, QSOX1, CEACAM5, TMEM210, PTAFR, PLCB1, RSPRY1, GBP2, TMEM208, S1PR3, WWC1, IGFBPL1, ARHGEF39, UGCG, AC008753.3, MGAT1,
EXOSC5, GBA2, MXD1, SERPINB1, ALDH1A1, IL34, SIGLEC15, LBH, ZFYVE1, TSEN15P1, ACSL5, CDIP1, TMPRSS3, TUBB1, ECSCR, ATP6V1G1, CHMP2B, NKX2-2, HERC6, NT5C2, UBAP1, FAM47E-STBD1, RPL17P22, TRPA1, WASHC3

Transcription factor: KLF6 (KLF transcription factor 6)
